Organism: Mus musculus
Source: miEAA, miRWalk GO mature

microRNAs (30):
- mmu-let-7b-5p
- mmu-miR-106b-5p
- mmu-miR-122-5p
- mmu-miR-124-3p
- mmu-miR-125b-5p
- mmu-miR-134-5p
- mmu-miR-146a-5p
- mmu-miR-15a-5p
- mmu-miR-17-5p
- mmu-miR-181a-5p
- mmu-miR-18a-5p
- mmu-miR-1a-3p
- mmu-miR-206-3p
- mmu-miR-20a-5p
- mmu-miR-23b-3p
- mmu-miR-24-3p
- mmu-miR-27b-3p
- mmu-miR-297a-5p
- mmu-miR-301b-3p
- mmu-miR-324-3p
- mmu-miR-324-5p
- mmu-miR-326-3p
- mmu-miR-340-5p
- mmu-miR-34a-5p
- mmu-miR-362-5p
- mmu-miR-425-5p
- mmu-miR-466h-5p
- mmu-miR-486a-5p
- mmu-miR-541-5p
- mmu-miR-7b-5p

microRNA set: GO0048663 neuron fate commitment
